Organism: Sus scrofa
Source: Gene Ontology annotations
Aspect: molecular function
Evidence codes: IBA biological aspect of ancestor; IEA electronic annotation

Genes annotated directly (1):
- UBA6: enables, IBA; IEA

GO term: FAT10 activating enzyme activity
Catalysis of the activation of the small ubiquitin-related modifier FAT10, through the formation of an ATP-dependent high-energy thiolester bond.
Identifier: GO:0019780
Parent terms: is a ubiquitin-like modifier activating enzyme activity
